GO term: response to electrical stimulus involved in regulation of muscle adaptation
Species: Homo sapiens
Database: Gene Ontology annotations
Description: Any process that results in a change in state or activity of a cell or an organism (in terms of movement, secretion, enzyme production, gene expression, etc.) as a result of an electrical stimulus. This process occurs as part of the regulation of muscle adaptation.
Identifier: GO:0014878
Parent terms: is a response to electrical stimulus; part of regulation of muscle adaptation
Aspect: biological process
Evidence codes: IEA electronic annotation; ISS sequence or structural similarity

Genes annotated directly (2):
- MYOG (myogenin): involved in, ISS
- TRIM63 (tripartite motif containing 63): involved in, ISS; IEA
